# Uterine Diseases

Organism: Homo sapiens
Source: DisGeNET, all sources
Class: Disease or Syndrome

Score 0.3 or more (1):
CGA

Score below 0.1, mostly text-mined (9):
CYP19A1, ESR1, AKR1C2, HSD17B1, PGR, PLOD2, TLR3, TLR4, KLF11

UMLS: C0042131
